Disease: combined oxidative phosphorylation deficiency 25
Species: Danio rerio
Database: Alliance of Genome Resources disease annotations
Description: A combined oxidative phosphorylation deficiency that has material basis in homozygous or compound heterozygous mutation in the MARS2 gene on chromosome 2q33.1.
Identifier: DOID:0111468
Synonyms: COMBINED OXIDATIVE PHOSPHORYLATION DEFECT TYPE 25; COXPD25
Parent terms: is a autosomal recessive disease; is a combined oxidative phosphorylation deficiency
Evidence codes: IEA electronic annotation

Associated genes (1):
- mars2 (methionyl-tRNA synthetase 2, mitochondrial): implicated via orthology, IEA based on MARS2 (Hsa)
